Organism: Gallus gallus
Source: Gene Ontology annotations
Aspect: biological process
Evidence codes: IBA biological aspect of ancestor; IEA electronic annotation; ISS sequence or structural similarity

Genes annotated directly (4):
- ARHGEF7 (Rho guanine nucleotide exchange factor 7): involved in, IBA; IEA
- VCL (vinculin): involved in, ISS
- SPATA13 (spermatogenesis associated 13): involved in, IBA; IEA
- PARVB (parvin beta): involved in, IBA; IEA

Genes annotated directly: involved in, IEA (7):
- CARMIL1 (capping protein regulator and myosin 1 linker 1)
- CCDC88A (coiled-coil domain containing 88A)
- KIT (KIT proto-oncogene, receptor tyrosine kinase)
- PTPRO (protein tyrosine phosphatase, receptor type O)
- RAC1 (ras-related C3 botulinum toxin substrate 1 (rho family, small GTP binding protein Rac1))
- S1PR1 (sphingosine-1-phosphate receptor 1)
- WHAMM (WAS protein homolog associated with actin, golgi membranes and microtubules)

Genes annotated directly: involved in, IBA (7):
- ABLIM3 (actin binding LIM protein family member 3)
- ABLIM1 (actin binding LIM protein 1)
- ABLIM2 (actin binding LIM protein family member 2)
- DMTN (dematin actin binding protein)
- ARHGEF6 (Rac/Cdc42 guanine nucleotide exchange factor 6)
- CYFIP1 (cytoplasmic FMR1 interacting protein 1)
- ARHGEF7L (rho guanine nucleotide exchange factor 7-like)

GO term: lamellipodium assembly
Formation of a lamellipodium, a thin sheetlike extension of the surface of a migrating cell.
Identifier: GO:0030032
Synonyms: lamellipodium biosynthesis; lamellipodium formation
Parent terms: is a lamellipodium organization; is a plasma membrane bounded cell projection assembly
